Organism: Homo sapiens
Source: Harmonizome dataset KEGG Pathways
Set type: pathway
Association: protein-pathway associations from curated pathways
Measurement: association by literature curation

Genes (96):
- ADCY1 (adenylate cyclase 1)
- ADCY2 (adenylate cyclase 2)
- ADCY3 (adenylate cyclase 3)
- ADCY4 (adenylate cyclase 4)
- ADCY5 (adenylate cyclase 5)
- ADCY6 (adenylate cyclase 6)
- ADCY7 (adenylate cyclase 7)
- ADCY8 (adenylate cyclase 8)
- ADCY9 (adenylate cyclase 9)
- ATF4 (activating transcription factor 4)
- CACNA1C (calcium voltage-gated channel subunit alpha1 C)
- CACNA1D (calcium voltage-gated channel subunit alpha1 D)
- CACNA1F (calcium voltage-gated channel subunit alpha1 F)
- CACNA1S (calcium voltage-gated channel subunit alpha1 S)
- CALM1 (calmodulin 1)
- CALM2 (calmodulin 2)
- CALM3 (calmodulin 3)
- CALML3 (calmodulin like 3)
- CALML6 (calmodulin like 6)
- CAMK2A (calcium/calmodulin dependent protein kinase II alpha)
- CAMK2B (calcium/calmodulin dependent protein kinase II beta)
- CAMK2D (calcium/calmodulin dependent protein kinase II delta)
- CAMK2G (calcium/calmodulin dependent protein kinase II gamma)
- CDC42 (cell division cycle 42)
- CGA (glycoprotein hormones, alpha polypeptide)
- EGFR (epidermal growth factor receptor)
- ELK1 (ETS transcription factor ELK1)
- FSHB (follicle stimulating hormone subunit beta)
- GNA11 (G protein subunit alpha 11)
- GNAQ (G protein subunit alpha q)
- GNAS (GNAS complex locus)
- GNRH1 (gonadotropin releasing hormone 1)
- GNRH2 (gonadotropin releasing hormone 2)
- GNRHR (gonadotropin releasing hormone receptor)
- GRB2 (growth factor receptor bound protein 2)
- HBEGF (heparin binding EGF like growth factor)
- HRAS (HRas proto-oncogene, GTPase)
- ITPR1 (inositol 1,4,5-trisphosphate receptor type 1)
- ITPR2 (inositol 1,4,5-trisphosphate receptor type 2)
- ITPR3 (inositol 1,4,5-trisphosphate receptor type 3)
- JUN (Jun proto-oncogene, AP-1 transcription factor subunit)
- KRAS (KRas proto-oncogene, GTPase)
- LHB (luteinizing hormone subunit beta)
- MAP2K1 (mitogen-activated protein kinase kinase 1)
- MAP2K2 (mitogen-activated protein kinase kinase 2)
- MAP2K3 (mitogen-activated protein kinase kinase 3)
- MAP2K4 (mitogen-activated protein kinase kinase 4)
- MAP2K6 (mitogen-activated protein kinase kinase 6)
- MAP2K7 (mitogen-activated protein kinase kinase 7)
- MAP3K1 (mitogen-activated protein kinase kinase kinase 1)
- MAP3K2 (mitogen-activated protein kinase kinase kinase 2)
- MAP3K3 (mitogen-activated protein kinase kinase kinase 3)
- MAP3K4 (mitogen-activated protein kinase kinase kinase 4)
- MAPK1 (mitogen-activated protein kinase 1)
- MAPK10 (mitogen-activated protein kinase 10)
- MAPK11 (mitogen-activated protein kinase 11)
- MAPK12 (mitogen-activated protein kinase 12)
- MAPK13 (mitogen-activated protein kinase 13)
- MAPK14 (mitogen-activated protein kinase 14)
- MAPK3 (mitogen-activated protein kinase 3)
- MAPK7 (mitogen-activated protein kinase 7)
- MAPK8 (mitogen-activated protein kinase 8)
- MAPK9 (mitogen-activated protein kinase 9)
- MMP14 (matrix metallopeptidase 14)
- MMP2 (matrix metallopeptidase 2)
- NRAS (NRAS proto-oncogene, GTPase)
- PLA2G10 (phospholipase A2 group X)
- PLA2G12A (phospholipase A2 group XIIA)
- PLA2G12B (phospholipase A2 group XIIB)
- PLA2G1B (phospholipase A2 group IB)
- PLA2G2A (phospholipase A2 group IIA)
- PLA2G2D (phospholipase A2 group IID)
- PLA2G2E (phospholipase A2 group IIE)
- PLA2G2F (phospholipase A2 group IIF)
- PLA2G3 (phospholipase A2 group III)
- PLA2G4A (phospholipase A2 group IVA)
- PLA2G5 (phospholipase A2 group V)
- PLA2G6 (phospholipase A2 group VI)
- PLCB1 (phospholipase C beta 1)
- PLCB2 (phospholipase C beta 2)
- PLCB3 (phospholipase C beta 3)
- PLCB4 (phospholipase C beta 4)
- PLD1 (phospholipase D1)
- PLD2 (phospholipase D2)
- PRKACA (protein kinase cAMP-activated catalytic subunit alpha)
- PRKACB (protein kinase cAMP-activated catalytic subunit beta)
- PRKACG (protein kinase cAMP-activated catalytic subunit gamma)
- PRKCA (protein kinase C alpha)
- PRKCD (protein kinase C delta)
- PRKX (protein kinase cAMP-dependent X-linked catalytic subunit)
- PRKY (protein kinase Y-linked (pseudogene))
- PTK2B (protein tyrosine kinase 2 beta)
- RAF1 (Raf-1 proto-oncogene, serine/threonine kinase)
- SOS1 (SOS Ras/Rac guanine nucleotide exchange factor 1)
- SOS2 (SOS Ras/Rho guanine nucleotide exchange factor 2)
- SRC (SRC proto-oncogene, non-receptor tyrosine kinase)

Gene set: gnrh signaling pathway
Gonadotropin-releasing hormone signaling pathway induces the synthesis and secretion of luteinizing and follicle-stimulating hormones from the pituitary. (Pathway Ontology, PW_0001069)
Link: http://www.genome.jp/kegg/pathway/hsa/hsa04912.html
